# positive regulation of lysosomal protein catabolic process

Organism: Sus scrofa
Source: Gene Ontology annotations
Aspect: biological process
Evidence codes: IDA direct assay; IEA electronic annotation

Any process that activates or increases the frequency, rate or extent of lysosomal protein catabolic process.

Genes annotated directly (3):
- LAPTM5 (lysosomal protein transmembrane 5): involved in, IEA
- LRP2 (LDL receptor related protein 2): involved in, IDA (has input UniProtKB:P05067-PRO_0000000093; has input UniProtKB:P10909) PMID:9228033
- MARCHF2 (membrane associated ring-CH-type finger 2): involved in, IEA

Identifier: GO:1905167
Synonyms: positive regulation of cellular protein breakdown in lysosome; positive regulation of cellular protein catabolic process in lysosome; positive regulation of cellular protein catabolism in lysosome; positive regulation of cellular protein degradation in lysosome; positive regulation of lysosomal protein catabolism; positive regulation of lysosomal protein degradation
Parent terms: is a positive regulation of protein catabolic process in the vacuole; is a regulation of lysosomal protein catabolic process
Regulates: positively regulates lysosomal protein catabolic process
